PDX1 (pancreatic and duodenal homeobox 1)
Homo sapiens, ChEA3, ReMap ChIP-seq library

Content: genes near the strongest ChIP-seq peaks of the factor, merged over experiments

Putative targets (1454):
TSHZ1, PDX1, LINC01798, PLUT, PTGR3, MEIS2, SIPA1L2, MIR4439, NAV2-AS3, ATP5F1EP2, MIR4776-1, LINC01348, RNU6-250P, ZNF608, ELL2, RNU6-756P, VAT1L, CDH18, TMIGD1, MIR4729, MIR7-3HG, MEIS1-AS2, MIR7-3, SMCR5, RNU4-50P,
LINC02343, RAI1-AS1, ZNF703, PHLDB2, MRPS10, ERRFI1, TSHZ2, MEIS1-AS3, MEIS1, LINC00543, LINC00184, PTPRJ-AS1, NR1D1, RNU7-195P, MBNL2, ADCYAP1, PMFBP1, PAUPAR, RN7SL826P, RNU6-171P, RERE, PCK1, LMO1, EHF, LUADT1,
MIR578, LINC01079, PAX6, RN7SL328P, TRAV41, DAPK1-IT1, FAM174B, MAST4-AS1, SCGN, MSL1, KCNMA1-AS3, LINC01132, MIR4692, LINC02265, RNU6-494P, LINC00628, RNU6-990P, ESYT1, ZC3H10, SMAD7, KLHDC8A, FXYD2, RNA5SP44, DSCAML1, ARID5B,
RNU6-450P, MIR8063, KLHDC4, MIR1200, GRB2, MIR3678, IRF2BP2, TRAV40, SIM1, ZNF503, RPL41, ANXA2, MIR21, ZNF503-AS2, MIR5197, LAMB1, TRAF3IP2, MED9, RFX6, H4C2, HSPB1, MIR770, TSHZ3, C2CD4A, H3C2,
TOX, CTBP2, ERLIN2, RN7SL381P, H2AC4, ADGRG1, EPAS1, RNU6-938P, CPA1, PSMD6, CXXC5-AS1, LINC02099, LINC00589, ATP1B1, SYT7, A1CF, RNA5SP288, MIR5188, NUAK1, RASD1, LINC01910, HEPACAM2, LINC01586, PRELID3B, C2CD5,
MYL6B, MIR583, UBC, LDLRAD3, RN7SL277P, RN7SL592P, RN7SL254P, RNA5SP48, ZFP36L1, KIF3B, LINC01526, ARAP1, MIR2276, TTR, PTPRJ, MIR1179, MIR6843, PLEKHA6, MIR6728, STARD10, ABLIM1, H4C1, VEZT, ASB4, RN7SKP122,
BEST3, MIR4450, FGD6, CXXC5, RN7SL846P, FEM1B, FYB2, SORL1, CLN6, ELMO1-AS1, RNA5SP148, PIGC, BFSP1, DSTN, SAMD3, NR3C2, LINC01014, NALF1-IT1, MKKS, TMEM200A, MIR493, CHRNA9, FFAR1, MIR4714, H3C1,
SLX4IP, FFAR3, YOD1, CD55, RNU1-70P, CLU, PDK4, MIR7-2, RNU6-386P, LEMD1-AS1, RNU6-307P, SNORD114-31, RUVBL1-AS1, CACYBP, VPS50, ACTN4, MCTP2, RNU5A-1, PARP16, SNORD114-30, MAPKAPK2, WWOX-AS1, LMCD1, LINC01904, SYT13,
PTPN3, RNY1P14, SNORD114-29, RNU2-37P, SNORD114-28, LINC02118, ZNF516, RNU5B-1, SNORD114-27, ZNF516-DT, ABHD15-AS1, VPS13C, RBFOX2, NOCT, SEMA6A-AS1, RAPGEF1, SNORD114-26, ZBTB20-AS3, PFKFB2, MIR337, SRBD1, KIF13B, PLD1, LINC00332, SNORD114-25,
LINC00297, MAP1LC3A, ATP5F1E, SNORD15B, ATP13A3-DT, DYRK1A, FUBP1, DNAJB4, GIPC2, RN7SKP253, RN7SL174P, GNA12, SNORD114-24, LINC02322, GADD45A, ABALON, C1orf116, SNORD114-23, VLDLR, RNU6-927P, MIR4637, RNA5SP89, ZMYND8, SNORD15A, LINC01354,
RN7SKP69, H1-1, SNORD114-22, TRAK1, RPS3, H2BC3, PPP2R1B, MIR5191, ABCC5-AS1, MPP7, SGPP2, AHCYL1, SNORD114-21, LINC03042, MIR3175, NKX2-2, RN7SKP52, HLF, TP53I13, SNORD114-20, DENND4A, LINC01567, ENC1, RNU7-81P, LINC01629,
BCR, FEM1A, NEAT1, ARID1A, RNU6-979P, GLCE, RN7SL447P, H3C3, MTUS2, STX1A, BCL2L1, MIR5196, CFAP221, ABHD15, LINC02015, CDH6, MATCAP1, PSMD6-AS1, MYL6, HEXB, CREB3L2, B3GALT5-AS1, MIR431, USP3, MIR4466,
RNU6-1200P, EPC1, MIR3666, RN7SL265P, AKR1D1, ALKBH1, SLIRP, RN7SL735P, MIR433, HNRNPL, PPP1R37, MIR4284, CPA5, CPD, KCNMA1-AS2, EXOC3L1, LINC01619, RN7SL744P, NFIL3, CADPS, SLC16A12, LINC02313, H4C4, E2F4, PLCL2-AS1,
ASPH, MIR127, ARID1B, MIR4470, EGOT, AFDN, AFDN-DT, TENT5A, BICDL3P, TRAV39, CHD2, RNU7-187P, CAMK2N1, CXXC4-AS1, RNU6-1250P, RNU2-34P, H3C4, PAH, MIR7156, CABLES1, LINC01998, ASCL1, GPR42, GEMIN7-AS1, LRRTM3,
H2AC7, WDFY3-AS2, H2BC7, MBOAT4, GINS2, CXXC4, RNU7-20P, RTN4, FOXJ3, SLC6A17, C14orf93, MIR432, H4C5, NKX2-2-AS1, RN7SKP230, ENO1-AS1, JADE2, MIR1275, MIR136, EPS15, RTL1, GLRA1, CTNNBIP1, LINC00578, CCNL1,
ZNF831, INVS, NR4A1, ERP44, RIMBP2, SDK1, GLP1R, DAZAP1, RN7SL394P, DCP1B, WDFY3, ZNF503-AS1, COX7A2L, KCNJ2, RNY1P1, ENO1, ABHD11, HES1, VAC14-AS1, BCL9, RN7SL75P, KLHL41, RN7SL706P, DIP2C-AS1, GACAT2,
SCARB2, CPEB4, GCNT3, MIR4799, RN7SL215P, TM4SF4, BBS5, OR10D3, FAM47E, RN7SKP178, MNX1, MNX1-AS1, RPL38, MNX1-AS2, KCNJ2-AS1, SNAP25, SLC2A2, NCOR2, RNU6-1138P, SNORD114-19, CIROZ, DCTN6, PRUNE2, ARL15, IRF2BPL,
SCTR, FAM107A, HOXA2, YWHAH-AS1, ZNF462, SLC6A6, CDX2, BTG1, SNORA24B, ANXA7, FOXP2, FFAR2, TUBB1, TRPM3, MEIS3, SNORD114-18, KCTD8, LARS2-AS1, LINC02541, GCH1, YWHAH, LINC01484, MTCL1, TRNP1, ABHD13,
LIG4, ARHGEF37, RNU6-70P, LINC00886, CITED2, DAB1-AS1, CSNK1A1, CFAP95, CFAP95-DT, FAM184A, RN7SL346P, TUNAR, B4GALT5, ZFX-AS1, BPIFC, LINC01605, LINC00261, FRY-AS1, RN7SL794P, FAM53B-AS1, RNU1-96P, ZFX, MIR567, RNU6-63P, EXOC2,
BMF-AS1, MIR148B, LMOD2, OLMALINC, PTEN, SNORD114-17, TRIM2, RNU6-1283P, RNU6-608P, TACC1, MIR5699, LINC01634, SHISAL2B, VAV3-AS1, KLLN, RNA5SP151, KLHL38, SMPDL3A, TAMALIN, ZP4, CEP44, VAV3, GTF2IRD1, MSS51, SMIM19,
GPC6-AS1, CACNA1D, RN7SL653P, RAB3B, CAVIN3, FAM222A, LINC00907, RNY4P6, GUCA1B, RAB11FIP1, MIR4759, SNORA14A, FBXO8, NAV2-AS2, HOXA1, ELMO3, SLC20A2, RAB3IP, HOXA-AS2, TCIM, MYO18A, RNF6, PCSK1, MIR8086, LINC02288,
ETS2, RIOK2, SNORD114-16, CASC3, HOTAIRM1, RN7SKP299, AEN, RTN1, TMEM17, RNU6-997P, NOL3, BORCS5, MIR1262, LOH12CR2, RN7SL11P, LINC00575, CAST, AQP3, BFSP2-AS1, C6orf141, IDS, GIPR, TNFAIP8, GALNT7, MIR3140,
FOLR3, LAPTM4A, ANAPC15, PSMD6-AS2, PTGDR2, FOXA2, MALAT1, TRIB1, ERCC1, MRPS14, ANKH, CNPY4, STN1, DOCK10, RGS17, TAF6, GAMT, LMO2, H2BC8, SNORD114-15, CDC37L1-DT, CDC37L1, CDK5RAP3, MLIP-IT1, ZP1,
MAGI1-IT1, SMLR1, FBXO7, HSP90AB1, PLEKHG3, LINC01554, H2AC8, ABHD2, RNU6-1004P, CCDC86, GCNT4, SYNJ2-IT1, WLS, MIR3161, POU2F1, SCG2, RNU6-304P, MCM7, AP4M1, SIK2, GJD2, SNORD114-14, TMCC3, DHRS12, CDC6,
CASR, TENT5B, ZBTB40, DNASE2B, CDON, ZNF775, CFAP97, MIR29B2, RNA5SP327, DPP9, KRABD2, DACT2, RN7SL132P, STAT1, SOAT1, BFSP2, LINC01033, GNA13, KIRREL3-AS2, MIR4711, ENOX1, TEX2, LINC02453, STAT3, ASAP1,
TMC1, NUDT9, REPIN1, B3GNT5, B3GALT2, RNU6-561P, RNU6-1310P, RNA5SP434, MEG8, MIR4290, MIR30B, RNU2-25P, MIR29C, MIR548V, MTIF3, RAB30, MIR7850, MIR3692, GPD2, MIR548S, GDA, RAB30-DT, MIR577, PPM1N, SH3PXD2A,
MIR642A, ERO1B, ANKRD6, CERK, CERKL, ATP9A, LGALS8-AS1, LGALS8, TLE5, KCNMA1, CPE, UBL3, NEURL1, GLIS3-AS1, GNAS-AS1, MTSS1, MICAL3, CACNA1A, NEUROD1, RNY4P36, LINC01695, TNRC18, FAM149A, RNU7-124P, MBLAC1,
ECH1, MANSC1, SEMA4B, MRPS23, TOB1-AS1, PNRC2, ATP13A3, ATXN1, MAN2A1, RPL26, PER1, PCP4, MIR328, OTULINL, CFAP20, CASC17, CADM1, ACLY, TOB1, RNU1-73P, KAAG1, SESN2, LINC00880, HLCS, LINC01495,
GAST, MIR612, KLF11, ODAD4, TRUB1, MRLN, KCTD6, BBOX1-AS1, C18orf15, DCDC2, FARP1-AS1, APOBEC4, IGFBP5, LINC01927, MIR6777, GABARAPL1, PLEKHF2, SNORD114-13, RNA5SP146, MCL1, ZNF579, LINC01933, DNAJC12, RANBP3, VLDLR-AS1,
HSF4, BCLAF1, CD93, RIN2, FOSB, C1orf105, KCNE4, ACTR1A, MIR33B, CASZ1, TBX19, PHACTR2-AS1, EPB41, PBOV1, CABP7, PA2G4, MGAT4A, PKP2, RARA, RASSF6, KRAS, DRC10, SUFU, NKX6-1, PSMB5,
CGN, TPCN1, TMPRSS15, LINC00572, MIR3927, CKS1B, PTBP3, RN7SL815P, LINC00683, SHC1, TOM1L2, ZNF395, YWHAQ, ANGPTL2, DFFA, HADH, PCID2, MIR4258, ABCC5, LINC01558, CLCN3, NEK1, CPLANE2, MPC2, SAMD13,
TPP2, GRIA3, TSPYL5, RNU6-501P, PROX1-AS1, RNU6-574P, SMIM2, SMIM2-IT1, PPP1CB, PEX14, DRC3, GPATCH2, MARK4, PCDH1, HMGN4, DCAF6, RFFL, GPR84, MYH9, NR0B1, RNU6-607P, CUL4A, GEMIN7, RNU6-855P, SNORD114-12,
MXRA7, BCCIP, RN7SKP250, SAT1, SPATA17, SNORD112, MIR6883, PDLIM2, STX3, ZFP91-CNTF, LIPH, ZFP91, NEURL1-AS1, H3C6, ELF3-AS1, TIPARP-AS1, CLDN1, SNX27, CLDN16, NFKBIZ, MIR30D, FLYWCH1, TCP11L2, SERTAD4BP, SMNDC1,
HM13-AS1, SC5D, KAT2B, LPXN, WBP4, KRABD1, RNA5SP124, MIR466, RAB15, LURAP1L-AS1, DLEU1, RIPPLY3, COG1, SYNE1-AS1, SNX25, UROS, FBRS, LNCNEF, H2AC6, H2BC4, ELF1, RN7SL356P, PPP1R1A, RBP1, TM4SF1,
TBC1D22A, TM4SF1-AS1, LINC00970, RNU7-94P, ADAMTSL4-AS1, MRAP2, AMBRA1, MIR106B, DAPK1, H1-2, RN7SKP288, CKAP4, FBXW8, PLPP5, ACACB, MIR93, LRRN3, PHACTR2, IL20RA, NAA20, KCND3-IT1, LRP11, MIR25, FOXN2, SNORD114-11,
TIPARP, KCNJ11, ADD3-AS1, WARS1, FRY, ABHD10, HS6ST2-AS1, DCAF11, MIR873, R3HDM4, MIR6076, ATAD1, MCHR1, MTUS1, FER, MIR548AA2, GCK, PFN2, RN7SL541P, PRKCA-AS1, CRACDL, LINC00309, WDR25, NPR2, MIR4290HG,
CTCFL, NRL, WSB1, RSPH1, FNTB, AMACR, TAGLN3, MIR4522, MIR6081, C8orf58, CIC, CNTNAP5, C1GALT1, PPIL1, RPA3, ZNF385D-AS2, TUBB2A, LGR4, OXGR1, MIR4642, RTN2, LINC01023, LINC00881, PRR14, SCOC,
EDEM3, SLC37A1, H2BC6, MIR3128, SEC22C, LINC01942, SLC22A4, RNA5SP442, VAMP2, STARD13-AS, MFRP, XRCC4, RNU7-156P, RNU1-123P, NKTR, MAB21L1, ZBTB20-AS5, PTPN4, KDM2B, ADD3, RN7SL803P, NRG2, RNF139, LINC00910, PLCL2,
CACNB2, SGSM1, YPEL2, HSPB9, RNU2-4P, ACKR2, KAT2A, RNU6-999P, GTF3A, RNF139-DT, TMEM167A, RNU6-139P, CDC42BPA, MIR569, TMEM59, CCAR2, SCHIP1, TCEANC2, HOMER1, SRSF10, MIR4647, PELI2, DUSP10, NUAK2, HIGD1A,
FLAD1, P4HA2, MIR1260B, CEP295NL, SPATA13, SNORD114-10, ERICH5, OTOGL, NUDT7, CACNA1C-IT1, RNU6-406P, SLC3A1, MIR4781, ID4, APCDD1L-DT, H2BC5, SLC35B1, ZBTB17, MGST2, CREB3L4, MOB1B, ACAT1, MIR3973, PRR13, DAPK2,
SLC39A1, XPR1, ACTC1, LINC00379, RNU1-133P, TRADD, VAMP5, KCNK3, MCM3, MIR2117, CIAO2A, HISLA, ARHGAP42, SPTSSB, SNX1, MIR2117HG, LINC01924, DDI2, JTB, RN7SKP15, LINC02101, KISS1R, LEKR1, MIR6851, RNU7-179P,
APCDD1L, RNF181, RNU6-384P, RNU6-1000P, RN7SL290P, EIPR1-IT1, FBXL8, LINC00900, UTRN, ELF3, B3GALT5, MIR1587, GNAT2, BCL10, RNU4-1, TSPAN2, TPPP3, LRRC74A, SLC16A9, ZNF296, PYGO2, TMEM108-AS1, LAMC2, ANGEL1, CARINH,
RN7SL18P, LARP1, SGSM3, RN7SL2, COX20, TNFRSF11A, ARHGAP12, DUSP6, RNU4-2, TRIT1, RNU6-665P, TMEM212, SYNJ2, CEP41, LINC02412, DIAPH1, RAI1, CACNA1C-IT3, SUOX, RN7SL756P, MAP7, COPS6, H1-4, TTC39A-AS1, DBP,
EFNA5, ZNF524, RAB10, MIR4308, SLC2A12, RINL, MIR4762, SIRT4, DTNA, CHRM5, RN7SL600P, CNIH3, SNORD114-9, XBP1, MIR6504, TMEM9, ADAMTS4, NDUFB9, ZBTB38, STBD1, SLC45A2, SCARNA18, MIR4269, SNORD65C, CA11,
ADSL, RN7SL449P, PCBP1-AS1, LINC02073, SIPA1L3, MAML2, ISX, TATDN1, C6orf89, LAMTOR1, LRMDA, IGF1R, PPP1R3A, KCNAB1-AS1, PCBP2, MIR8079, CDH22, DCAF4L1, LINC02241, ETV5, GNAS, PDLIM1, RNA5SP233, RNU6-201P, SLC30A9,
SSTR2, GPM6A, FIZ1, RFX3, MIR6737, LINC00523, FAM3D-AS1, DET1, BCL9L, NBEAL2, LINC00870, LYRM1, ZC3H12C, REPS1, SPRED2, RN7SL473P, ACOT9, RNA5SP40, UPK2, DIRC3-AS1, SLC9A9-AS1, RNU4-84P, WDR87, SCD, TK2,
ANKRD12, CKLF, RNU2-70P, CKLF-CMTM1, CD2AP, WDR26, TLE3, REV1, AKAP8L, LDLRAP1, LINC01767, KCNJ3, BORCS6, FILIP1L, NDUFV2-AS1, CMTM8, RAB13, ASXL1, EPC2, MIR634, ABCC11, VASP, MACC1, GLIS3, CDC50A,
DISP3, LINC01745, NDUFS2, KRT80, KIF13A, RNY3P2, PJA2, ERI2, NRIP1, NT5DC3, ARMC2-AS1, RPL7, ZKSCAN1, DCUN1D3, CAND1, KCND3, IRS1, C1QL1, ZNF865, PUM3, DSG2-AS1, SSPN, LATS1, PARVG, RNU6-1196P,
IKZF4, GOLGA7B-DT, GOLGA7B, H4C8, ERLN, RNU6-673P, SNORD118, YKT6, GAD2, RN7SL28P, RNU6-524P, SPATA2, NIPAL2, DHX58, TBC1D22A-AS1, RFX3-DT, RIGI, OGT, MIR4705, MYCL, ACSF2, ERH, AMPD2, TCF4-AS1, HPGD,
HM13, NAA25, CTSZ, LINC00207, TMEM107, MIR3935, PKD1L1-AS1, ERLNC1, ERN1, SUCNR1, IL6R-AS1, AVL9, MIR4651, TBCCD1, IRF2BP1, LSM5, SLC39A9, ZDHHC2, HJV, RN7SL688P, ACVR1, SAMD11, RNU4-49P, SACK1C, LINC00555,
RELL1, LINC01555, MUL1, COL21A1, PTPN6, TBPL1, MIR1469, SEMA4D, LINC01750, ANKHD1, RN7SL726P, RNU7-1, LINC02558, RNA5SP277, TMEM246-AS1, TTYH2, ANKHD1-EIF4EBP3, ADAMTS5, ATP1A1, CRMP1, IGSF11-AS1, CDK5R1, DPP6, MGRN1, RNA5SP382,
LRRC10B, RN7SKP17, RN7SL3, RNU6-1137P, AKIRIN2, RN7SL197P, MIR4488, SYNE2, ITGAV, RNU6-733P, MAP10, SLC35B2, NEMF, FOXO3, KCTD16, RNU6-1211P, THUMPD3, ZNF622, NSD2, BHLHE41, YIPF5, DIP2B, C12orf57, RDH10, USP39,
KLF6, NPEPL1, ENPP2, MIR620, JUNB, RN7SL836P, RAB6A, DSP, MLIP-AS1, FAM168A, GRAMD2B, SND1, KATNIP, SRGAP3, NR1D2, MIR4505, STK40, FCER1G, GTF3C1, TMEM150A, PARVA, RNA5SP396, SNORD114-7, BMF, TBC1D8-AS1,
MIR4749, MIR4484, HEXIM1, THAP4, IL6R, NR2F2-AS1, NPRL2, ATG4B, NKIRAS1, AMPD3, RN7SKP153, MAGI1-AS1, GPX2, ZNF3, CYB561D2, MIR379, GCSAM, HSPBP1, PRR15L, AHSG, RGS16, MARK1, ZMYND10, TMEM14EP, ATP5IF1,
ZNF784, TPX2, MIR5094, TRAPPC9, RESP18, KAT6B, PSMB11, UPP2, ABCA5, RPP25, SPAG8, RNY4P16, TEP1, ARID3A, NR2F2, DSTYK, LINC01548, PKIA, PTOV1-AS1, TMPO, EEF1AKMT4-ECE2, ALG3, ZNF764, MIR5684, SCAMP5,
SNORD43, PCBP1, LINC01303, ECE1, UBALD1, MMD, BRD7, NCAM1, RNU6-391P, CRTC2, PTOV1-AS2, C3orf52, TMEM143, LINC00525, LINC01686, MEF2D, ADM, YWHAZ, LRRTM2, RPL15, SYNGR4, FOXN3-AS2, LETM2, SNORD83A, RNF114,
RAB12, CEP128, PTOV1, MIR3685, GUCY1A1, LONP2, STX16-NPEPL1, SYT4, TBC1D10A, ORAI3, CACNA1C-AS4, ARL4D, LINC02029, PDE12, LINC00324, ROR1, LINC00365, NCOA4, STX16, RNA5SP111, LINC01829, NDFIP2-AS1, MIR5590, SALL2, PSD2-AS1,
PBXIP1, PTK2, CALCOCO2, RNU6-163P, RNU6-1311P, INO80B, LINC01744, PNOC, INO80B-WBP1, CAMTA1-IT1, MAFA, NDFIP2, SIK3, RNU6-1110P, AJUBA, LINC01094, HES7, LINC01531, SPATA6L, RNA5SP131, EWSAT1, RPL3, GASAL1, JUN, RN7SL709P,
LINC00390, COL28A1, RNA5SP192, SEC14L5
